Organism: Homo sapiens
Source: Gene Ontology annotations
Aspect: biological process
Evidence codes: IBA biological aspect of ancestor; IEA electronic annotation; IMP mutant phenotype; TAS traceable author statement

Genes annotated directly (5):
- STAR (steroidogenic acute regulatory protein): involved in, IBA
- IGFBP7 (insulin like growth factor binding protein 7): involved in, IEA
- NR5A1 (nuclear receptor subfamily 5 group A member 1): involved in, TAS PMID:10567391
- TSPO (translocator protein): involved in, IEA
- ASAH1 (N-acylsphingosine amidohydrolase 1): involved in, IMP PMID:22261821; IMP PMID:22927646

Further genes annotated to more specific terms (74):
- ABCG1 (ATP binding cassette subfamily G member 1)
- ABCG4 (ATP binding cassette subfamily G member 4)
- ADM (adrenomedullin)
- AKR1C3 (aldo-keto reductase family 1 member C3)
- APOE (apolipoprotein E)
- AQP8 (aquaporin 8)
- BGLAP (bone gamma-carboxyglutamate protein)
- BMP2 (bone morphogenetic protein 2)
- BMP5 (bone morphogenetic protein 5)
- BMP6 (bone morphogenetic protein 6)
- CES1 (carboxylesterase 1)
- CGA (glycoprotein hormones, alpha polypeptide)
- CHLSN (cholesin)
- CLCN2 (chloride voltage-gated channel 2)
- CREB1 (cAMP responsive element binding protein 1)
- CYP7A1 (cytochrome P450 family 7 subfamily A member 1)
- DAB2 (DAB adaptor protein 2)
- DGKQ (diacylglycerol kinase theta)
- DKK3 (dickkopf Wnt signaling pathway inhibitor 3)
- DKKL1 (dickkopf like acrosomal protein 1)
- EGR1 (early growth response 1)
- ERLIN1 (ER lipid raft associated 1)
- ERLIN2 (ER lipid raft associated 2)
- FANCD2OS (FANCD2 opposite strand)
- FGF1 (fibroblast growth factor 1)
- FGF19 (fibroblast growth factor 19)
- FGFR4 (fibroblast growth factor receptor 4)
- FSHB (follicle stimulating hormone subunit beta)
- GFI1 (growth factor independent 1 transcriptional repressor)
- GGCX (gamma-glutamyl carboxylase)
- GNAI1 (G protein subunit alpha i1)
- GPR146 (G protein-coupled receptor 146)
- GPRC6A (G protein-coupled receptor class C group 6 member A)
- H6PD (hexose-6-phosphate dehydrogenase/glucose 1-dehydrogenase)
- IFNG (interferon gamma)
- INSIG1 (insulin induced gene 1)
- KPNB1 (karyopherin subunit beta 1)
- LPCAT3 (lysophosphatidylcholine acyltransferase 3)
- MAPK1 (mitogen-activated protein kinase 1)
- MARCHF6 (membrane associated ring-CH-type finger 6)
- MBTPS1 (membrane bound transcription factor peptidase, site 1)
- MBTPS2 (membrane bound transcription factor peptidase, site 2)
- MC2R (melanocortin 2 receptor)
- MIR182 (microRNA 182)
- MIR185 (microRNA 185)
- MIR30C1 (microRNA 30c-1)
- MIR33A (microRNA 33a)
- MIR342 (microRNA 342)
- MIR548P (microRNA 548p)
- MIR96 (microRNA 96)
- MIR98 (microRNA 98)
- NFKB1 (nuclear factor kappa B subunit 1)
- NR0B1 (nuclear receptor subfamily 0 group B member 1)
- NR1D1 (nuclear receptor subfamily 1 group D member 1)
- NR1H4 (nuclear receptor subfamily 1 group H member 4)
- NR5A2 (nuclear receptor subfamily 5 group A member 2)
- PAQR3 (progestin and adipoQ receptor family member 3)
- POMC (proopiomelanocortin)
- POR (cytochrome p450 oxidoreductase)
- PRKAA1 (protein kinase AMP-activated catalytic subunit alpha 1)
- PRKACA (protein kinase cAMP-activated catalytic subunit alpha)
- PROX1 (prospero homeobox 1)
- QKI (QKI, KH domain containing RNA binding)
- REST (RE1 silencing transcription factor)
- SCAP (SREBF chaperone)
- SEC14L2 (SEC14 like lipid binding 2)
- SIRT1 (sirtuin 1)
- SNAI1 (snail family transcriptional repressor 1)
- SNAI2 (snail family transcriptional repressor 2)
- SREBF1 (sterol regulatory element binding transcription factor 1)
- SREBF2 (sterol regulatory element binding transcription factor 2)
- STARD4 (StAR related lipid transfer domain containing 4)
- TNF (tumor necrosis factor)
- WNT4 (Wnt family member 4)

GO term: regulation of steroid biosynthetic process
Any process that modulates the frequency, rate or extent of the chemical reactions and pathways resulting in the formation of steroids, compounds with a 1,2,cyclopentanoperhydrophenanthrene nucleus.
Identifier: GO:0050810
Synonyms: regulation of steroid anabolism; regulation of steroid biosynthesis; regulation of steroid formation; regulation of steroid synthesis; regulation of steroidogenesis
Parent terms: is a regulation of steroid metabolic process; is a regulation of lipid biosynthetic process
Regulates: regulates steroid biosynthetic process
Child terms with annotated genes: positive regulation of steroid biosynthetic process (32); negative regulation of steroid biosynthetic process (28); regulation of vitamin D biosynthetic process (6); regulation of bile acid biosynthetic process (11); regulation of steroid hormone biosynthetic process (14); regulation of sterol biosynthetic process (33); regulation of progesterone biosynthetic process (3); regulation of testosterone biosynthetic process (8)
